Organism: Danio rerio
Source: Gene Ontology annotations
Aspect: molecular function
Evidence codes: IEA electronic annotation; IMP mutant phenotype; ISS sequence or structural similarity

Genes annotated directly (2):
- clp1 (cleavage factor polyribonucleotide kinase subunit 1): enables, IMP PMID:24766810; IEA
- nol9 (nucleolar protein 9): enables, ISS

GO term: ATP-dependent polyribonucleotide 5'-hydroxyl-kinase activity
Catalysis of the reaction: ATP + 5'-dephospho-RNA = ADP + 5'-phospho-RNA.
Identifier: GO:0051736
Synonyms: ATP-dependent polyribonucleotide kinase activity; ATP-dependent RNA kinase activity
Parent terms: is a ATP-dependent polynucleotide 5'-hydroxyl-kinase activity
